Gene list: TRAF6-mediated induction of TAK1 complex within TLR4 complex
Species: Homo sapiens
Database: Harmonizome dataset Reactome Pathways 2024
Link: https://reactome.org/PathwayBrowser/#/R-HSA-937072
Set type: pathway
Association: protein-pathway associations from curated pathways
Measurement: association by literature curation

Genes (16):
CD14, IRAK2, LY96, MAP3K7, RPS27A, SARM1, TAB1, TAB2, TAB3, TICAM1, TICAM2, TLR4, TRAF6, UBA52, UBB, UBC
